Disease: familial erythrocytosis 4
Species: Rattus norvegicus
Database: Rat Genome Database disease ontology annotations
Description: A primary polycythemia that has material basis in autosomal dominant inheritance of gain-of-function mutations in the EPAS1 gene on chromosome 2p21.
Identifier: DOID:0080339
Synonyms: ECYT4; EPAS1-RELATED CONDITION
Parent terms: is a primary polycythemia
Evidence codes: ISO sequence orthology

Genes annotated directly (2):
- Epas1 (endothelial PAS domain protein 1): ISO from CTD; ISO from OMIM; ISO from ClinVar PMID:18184961
- Fbln2 (fibulin 2): ISO from ClinVar PMID:25741868
